MITD1
Homo sapiens, miEAA, NPInter mature

microRNAs (6):
hsa-miR-100-5p, hsa-miR-129-5p, hsa-miR-133b, hsa-miR-134-5p, hsa-miR-3118, hsa-miR-665
